Organism: Homo sapiens
Source: Probes & Drugs

Targets (4):
- AMPC: biochemical pActivity 4.35
- ALDH1A1 (aldehyde dehydrogenase 1 family member A1): biochemical pActivity 6.4
- HPGD (15-hydroxyprostaglandin dehydrogenase): biochemical pActivity 5.0
- IMPA1 (inositol monophosphatase 1): biochemical pActivity 4.6

Compound: PD230188
